# Polyploidy

Organism: Homo sapiens
Source: Comparative Toxicogenomics Database

Marker or mechanism genes (4):
- CHEK1 (checkpoint kinase 1): PMID 25123929
- FZR1 (fizzy and cell division cycle 20 related 1): PMID 25123929
- H2AX (H2A.X variant histone): PMID 25123929
- TP53 (tumor protein p53): PMID 25125259

Identifier: MESH:D011123
